# adenylate cyclase activity

Organism: Schizosaccharomyces pombe
Source: Gene Ontology annotations
Aspect: molecular function
Evidence codes: IDA direct assay; IEA electronic annotation; IMP mutant phenotype

Catalysis of the reaction: ATP = 3',5'-cyclic AMP + diphosphate.

Genes annotated directly (1):
- cyr1 (adenylate cyclase): enables, IMP PMID:1849107; IMP PMID:1863602; IMP (part of adenylate cyclase-activating glucose-activated G protein-coupled receptor signaling pathway) PMID:21118717; IMP PMID:2172964; 2 more

Identifier: GO:0004016
Synonyms: adenylyl cyclase activity
Parent terms: is a cyclase activity; is a phosphorus-oxygen lyase activity
